Structure: dentate gyrus molecular layer
Species: Mus musculus
Database: Alliance of Genome Resources curated wild-type expression
Identifier: EMAPA:35279
Parent terms: is a dentate gyrus layer
Aspect: anatomical structure

Genes expressed here (58):
- Reln (reelin): (TS28, immunohistochemistry) PMID:9223338; (TS27, RNA in situ) PMID:15525772
- Epha5 (Eph receptor A5): (TS28, knock-in reporter) PMID:19326470
- Ptprd (protein tyrosine phosphatase receptor type D): (TS28, immunohistochemistry) PMID:27026654
- Cdh24 (cadherin-like 24): (TS28, RNA in situ) PMID:22102170; (TS27, RNA in situ) PMID:22102170
- Lncenc1 (long non-coding RNA, embryonic stem cells expressed 1): (TS28, knock-in reporter) PMID:26034286
- Kmt5b (lysine methyltransferase 5B): (TS28, RNA in situ) PMID:36897941; (TS27, RNA in situ) PMID:36897941
- Hcn4 (hyperpolarization-activated, cyclic nucleotide-gated K+ 4): (TS28, immunohistochemistry) PMID:25761792
- Elmo2 (engulfment and cell motility 2): (TS28, RNA in situ) PMID:31521773
- Kirrel3 (kirre like nephrin family adhesion molecule 3): (TS28, immunohistochemistry) PMID:16874800
- Cdh10 (cadherin 10): (TS28, RNA in situ) PMID:22102170
- Cdh20 (cadherin 20): (TS28, RNA in situ) PMID:22102170
- Nanos1 (nanos C2HC-type zinc finger 1): (TS28, knock-in reporter) PMID:12834871
- Tenm4 (teneurin transmembrane protein 4): (TS28, RNA in situ) PMID:38713721
- Tenm3 (teneurin transmembrane protein 3): (TS28, RNA in situ) PMID:38713721
- Plxnd1 (plexin D1): (TS27, RNA in situ) PMID:11683995
- Calu (calumenin): (TS28, immunohistochemistry) PMID:22178608
- Gnao1 (guanine nucleotide binding protein, alpha O): (TS28, immunohistochemistry) PMID:18729205; (TS28, immunohistochemistry) PMID:33107105
- Slc17a5 (solute carrier family 17 (anion/sugar transporter), member 5): (TS28, immunohistochemistry) PMID:16023578
- Cntn5 (contactin 5): (TS28, RNA in situ) PMID:28346043; (TS28, immunohistochemistry) PMID:28346043
- Cntn2 (contactin 2): (TS27, immunohistochemistry) PMID:8089271
- Gad1 (glutamate decarboxylase 1): (TS28, immunohistochemistry) PMID:26776509
- Unc5c (unc-5 netrin receptor C): (TS28, RNA in situ) PMID:23457482
- Septin1 (septin 1): (TS28, immunohistochemistry) PMID:32146512
- Cdh18 (cadherin 18): (TS27, RNA in situ) PMID:22102170
- Cdh7 (cadherin 7, type 2): (TS27, RNA in situ) PMID:22102170
- Gpr155 (G protein-coupled receptor 155): (TS28, RNA in situ) PMID:20537985
- Trim2 (tripartite motif-containing 2): (TS28, knock-in reporter) PMID:18687884
- Rgmb (repulsive guidance molecule family member B): (TS28, RNA in situ) PMID:23457482; (TS28, immunohistochemistry) PMID:23457482
- Nme1 (NME/NM23 nucleoside diphosphate kinase 1): (TS28, immunohistochemistry) PMID:17033939
- Cadps2 (Ca2+-dependent activator protein for secretion 2): (TS28, immunohistochemistry) PMID:16506193
- Slc17a7 (solute carrier family 17 (sodium-dependent inorganic phosphate cotransporter), member 7): (TS28, immunohistochemistry) PMID:26776509
- Ppfia3 (protein tyrosine phosphatase, receptor type, f polypeptide (PTPRF), interacting protein (liprin), alpha 3): (TS28, immunohistochemistry) PMID:21618221
- Ppt1 (palmitoyl-protein thioesterase 1): (TS28, immunohistochemistry) PMID:10611498
- Neurog3 (neurogenin 3): (TS28, RNA in situ) PMID:20235092; (TS28, immunohistochemistry) PMID:20235092
- Neo1 (neogenin): (TS28, RNA in situ) PMID:23457482; (TS28, immunohistochemistry) PMID:23457482
- Calb2 (calbindin 2): (TS27, RNA in situ) PMID:15525772; (TS28, immunohistochemistry) PMID:9831645
- Trerf1 (transcriptional regulating factor 1): (TS28, RNA in situ) PMID:12556907
- Rbfox3 (RNA binding protein, fox-1 homolog (C. elegans) 3): (TS28, immunohistochemistry) PMID:22178608
- Cadps (Ca2+-dependent secretion activator): (TS28, immunohistochemistry) PMID:16506193
- Hspb8 (heat shock protein family B (small) member 8): (TS28, RNA in situ) PMID:22213583
- Jph4 (junctophilin 4): (TS28, RNA in situ) PMID:14559359
- Jph3 (junctophilin 3): (TS28, RNA in situ) PMID:14559359
- Cdh22 (cadherin 22): (TS28, RNA in situ) PMID:22102170
- Plppr5 (phospholipid phosphatase related 5): (TS28, immunohistochemistry) PMID:35496908
- Cdh19 (cadherin 19, type 2): (TS27, RNA in situ) PMID:22102170
- Rgma (repulsive guidance molecule family member A): (TS28, RNA in situ) PMID:23457482
- Adgrl2 (adhesion G protein-coupled receptor L2): (TS28, RNA in situ) PMID:38713721
- Emx2 (empty spiracles homeobox 2): (TS28, immunohistochemistry) PMID:9831645
- Gprin1 (G protein-regulated inducer of neurite outgrowth 1): (TS28, immunohistochemistry) PMID:18729205
- Sparc (secreted acidic cysteine rich glycoprotein): (TS27, immunohistochemistry) PMID:18366138; (TS28, immunohistochemistry) PMID:18366138
- Crbn (cereblon): (TS28, immunohistochemistry) PMID:20131966
- Omg (oligodendrocyte myelin glycoprotein): (TS28, immunohistochemistry) PMID:19892785
- Ppfia4 (protein tyrosine phosphatase, receptor type, f polypeptide (PTPRF), interacting protein (liprin), alpha 4): (TS28, immunohistochemistry) PMID:21618221
- Kirrel1 (kirre like nephrin family adhesion molecule 1): (TS28, immunohistochemistry) PMID:16874800
- Adgrl1 (adhesion G protein-coupled receptor L1): (TS28, RNA in situ) PMID:38713721
- Sptan1 (spectrin alpha, non-erythrocytic 1): (TS28, immunohistochemistry) PMID:33107105
- Trmt1l (tRNA methyltransferase 1 like): (TS28, knock-in reporter) PMID:17198746
- Cdh9 (cadherin 9): (TS28, RNA in situ) PMID:22102170; (TS27, RNA in situ) PMID:22102170
